# histone H4 reader activity

Organism: Drosophila melanogaster
Source: Gene Ontology annotations
Aspect: molecular function
Evidence codes: IBA biological aspect of ancestor

A histone reader that specifically binds either to an unmodified histone H4 or a form modified by a post-translational modification on a specific residue. The most common PTMs on histones are methylation, acetylation and phosphorylation.

Genes annotated directly (1):
- Tdrd3 (Tudor domain containing 3): enables, IBA

Further genes annotated to more specific terms (5):
Cap-D3 fs(1)h MRG15 msl-3 Sfmbt

Identifier: GO:0140008
Parent terms: is a histone reader activity
Child terms with annotated genes: histone H4K20me2 reader activity (2); histone H4K5ac reader activity (1); histone H4K16ac reader activity (1); histone H4K20me1 reader activity (3); histone H4K20me3 reader activity (1)
